# progressive myoclonus epilepsy 3

Organism: Xenopus tropicalis
Source: Alliance of Genome Resources disease annotations
Evidence codes: IEA electronic annotation

A progressive myoclonus epilepsy characterized by onset of intractable myoclonic seizures before age 2 years and developmental regression that has material basis in homozygous or compound heterozygous mutation in the KCTD7 gene on chromosome 7q11.21.

Associated genes (2):
- kctd7 (potassium channel tetramerization domain containing 7): implicated via orthology, IEA based on KCTD7 (Hsa)
- gpatch1 (G-patch domain containing 1): implicated via orthology, IEA based on WHI2 (Sce)

Identifier: DOID:0111446
Synonyms: CLN14; CLN14 disease; Epilepsy, Progressive Myoclonic, 3, with or without Intracellular Inclusions; EPM3; KCTD7-RELATED CONDITION; neuronal ceroid lipofuscinosis 14
Parent terms: is a autosomal recessive disease; is a progressive myoclonus epilepsy
